Gene list: histone acetyltransferase complex (GO:0000123)
Species: Caenorhabditis elegans
Database: WormEnrichr library GO Cellular Component AutoRIF
Set type: genes linked to the term through PubMed papers that mention both

Genes (25):
- mys-1 (Histone acetyltransferase Tip60 homolog)
- ekl-1 (Tudor domain-containing protein)
- cbp-1 (Protein cbp-1)
- drh-3 (Helicase ATP-binding domain-containing protein)
- lsy-13 (ING family member lsy-13)
- daf-16 (Forkhead box protein O)
- lsy-12 (Histone acetyltransferase lsy-12)
- egl-1 (Programmed cell death activator egl-1)
- prmt-5 (Protein arginine N-methyltransferase 5)
- lin-3 (EGF-like domain-containing protein;Protein lin-3)
- epc-1 (Enhancer of polycomb-like protein)
- pha-4 (Defective pharyngeal development protein 4)
- die-1 (C2H2-type domain-containing protein)
- htz-1 (Histone H2A.V)
- mys-2 (Histone acetyltransferase)
- lin-49 (Protein lin-49)
- che-1 (C2H2-type domain-containing protein;Transcription factor che-1)
- sumv-1 (Protein sumv-1)
- ego-1 (RNA-directed RNA polymerase)
- end-1 (GATA-type domain-containing protein)
- cep-1 (Transcription factor cep-1)
- sumv-2 (Protein sumv-2)
- ssl-1 (Helicase ssl-1)
- ajm-1 (Apical junction molecule;Apical junction molecule ajm-1)
- unc-37 (Transcription factor unc-37)
